# lethal congenital glycogen storage disease of heart

Organism: Homo sapiens
Source: Rat Genome Database disease ontology annotations
Evidence codes: EXP inferred from experiment; IAGP association of genotype and phenotype

A glycogen storage disease characterized by glycogenosis confined to the heart, hypoglycemia and cyanosis, and has material basis in autosomal dominant inheritance of heterozygous mutation in the gene encoding the noncatalytic gamma-2 subunit of AMP-activated protein kinase (PRKAG2) on chromosome 7q36.

Genes annotated directly (1):
- PRKAG2 (protein kinase AMP-activated non-catalytic subunit gamma 2): EXP from CTD; IAGP from ClinVar; IAGP from OMIM; 20 more

Identifier: DOID:0090101
Synonyms: fatal congenital hypertrophic cardiomyopathy due to glycogenosis; fatal congenital hypertrophic cardiomyopathy due to GSD; fatal congenital nonlysosomal cardiac glycogenosis; glycogen storage disease of heart; phosphorylase kinase deficiency of heart
Parent terms: is a physical disorder; is a heart disease; is a glycogen storage disease
